# ZNF710-AS1-202

Organism: Homo sapiens
Source: LncTarD

Negatively regulated targets (1):
- ZNF710 (zinc finger protein 710): Clear cell renal cell carcinoma, transcriptional regulation, cell proliferation(-);apoptosis process(+); PMID 32236626
